Organism: Xenopus tropicalis
Source: Alliance of Genome Resources disease annotations
Evidence codes: IEA electronic annotation

Associated genes (1):
- psap (prosaposin (variant Gaucher disease and variant metachromatic leukodystrophy)): implicated via orthology, IEA based on PSAP (Hsa)

Disease: atypical Gaucher's disease due to saposin C deficiency
A Gaucher's disease that has material basis in compound heterozygous mutation in the PSAP gene on chromosome 10q22.1.
Identifier: DOID:0110961
Synonyms: atypical Gaucher disease due to saposin C deficiency; GDSAPC
Parent terms: is a Gaucher's disease
